Set: anion transmembrane transport (GO:0098656)
Species: Danio rerio
Database: FishEnrichr library GO Biological Process 2018
Set type: genes annotated to a Gene Ontology biological process

Genes (18):
- lrrc18a (leucine rich repeat containing 18a)
- lrrc8aa (leucine rich repeat containing 8 VRAC subunit Aa)
- lrrc8ab (leucine rich repeat containing 8 VRAC subunit Ab)
- lrrc8c (leucine rich repeat containing 8 VRAC subunit C)
- lrrc8da (leucine rich repeat containing 8 VRAC subunit Da)
- lrrc8db (leucine rich repeat containing 8 VRAC subunit Db)
- lrrk2 (leucine-rich repeat kinase 2)
- pidd1 (p53-induced death domain protein 1)
- si:zfos-323e3
- slc13a1 (solute carrier family 13 member 1)
- slc13a2 (solute carrier family 13 member 2)
- slc13a3 (solute carrier family 13 member 3)
- slc13a4 (solute carrier family 13 member 4)
- slc13a5a (solute carrier family 13 member 5a)
- slc13a5b (solute carrier family 13 member 5b)
- slc22a7a (solute carrier family 22 member 7a)
- slc22a7b.1 (solute carrier family 22 member 7b, tandem duplicate 1)
- slc35b1 (solute carrier family 35 member B1)
